# lead ion binding

Organism: Rattus norvegicus
Source: Gene Ontology annotations
Aspect: molecular function
Evidence codes: ISO sequence orthology; ISS sequence or structural similarity

Binding to lead (Pb) ions.

Genes annotated directly (3):
- Alad (aminolevulinate dehydratase): enables, ISO
- Plscr1 (phospholipid scramblase 1): enables, ISS; ISO
- Plscr3 (phospholipid scramblase 3): enables, ISS; ISO

Identifier: GO:0032791
Parent terms: is a metal ion binding
